abnormal hippocampus ca3 region morphology
Mus musculus (genes given as human orthologs), Harmonizome dataset MPO Gene-Phenotype Associations

Link: http://www.informatics.jax.org/searches/Phat.cgi?id=MP:0008267
Set type: phenotype
Association: gene-phenotype associations from phenotyping studies of knockout mice
Measurement: association by various assays depending on phenotype

Genes (15):
- GDI1 (GDP dissociation inhibitor 1)
- SNAP25 (synaptosome associated protein 25)
- NFIB (nuclear factor I B)
- TP73 (tumor protein p73)
- LMX1A (LIM homeobox transcription factor 1 alpha)
- MAN2B1 (mannosidase alpha class 2B member 1)
- AGTR2 (angiotensin II receptor type 2)
- GRIA2 (glutamate ionotropic receptor AMPA type subunit 2)
- NCAM1 (neural cell adhesion molecule 1)
- DCX (doublecortin)
- NPC1 (NPC intracellular cholesterol transporter 1)
- ABCB1 (ATP binding cassette subfamily B member 1)
- SS18L1 (SS18L1 subunit of BAF chromatin remodeling complex)
- SOX11 (SRY-box transcription factor 11)
- ARX (aristaless related homeobox)
